ZNF718 (Homo sapiens): relations recorded in curated interaction databases

ZNF718 interacts with ARHGAP24 (BioGRID) [PMID 36168627]; CBX5 (BioGRID) [PMID 33961781]; H2BC9 (IntAct/BioGRID) [PMID 30021884]; HNRNPL (BioGRID) [PMID 28611215]; KIF14 (BioGRID) [PMID 31586073]; LSS (BioGRID) [PMID 33961781]; OGDHL (BioGRID) [PMID 33961781]; SAV1 (BioGRID) [PMID 33961781]; STK3 (BioGRID) [PMID 33961781]; TRIM24 (BioGRID) [PMID 33961781]; TRIM28 (BioGRID) [PMID 33961781]; TRIM39 (BioGRID) [PMID 33961781]; ZNF195 (BioGRID) [PMID 33961781].